# Crimean-Congo hemorrhagic fever

Organism: Homo sapiens
Source: Rat Genome Database disease ontology annotations
Evidence codes: IAGP association of genotype and phenotype

A viral infectious disease that is a hemorrhagic fever, has material basis in Crimean-Congo haemorrhagic fever virus (Orthonairovirus haemorrhagiae), which is transmitted by Hyalomma ticks. The infection has symptom headache, has symptom high fever, has symptom back pain, has symptom joint pain, has symptom stomach pain, has symptom vomiting, has symptom red eyes, has symptom flushed face, has symptom red throat, has symptom petechiae (red spots) on the palate, has symptom jaundice, has symptom nosebleeds, and has symptom blood in the feces and urine.

Genes annotated directly (2):
- IFNA1 (interferon alpha 1): susceptibility, IAGP PMID:26694082
- IFNA17 (interferon alpha 17): susceptibility, IAGP PMID:26694082

Identifier: DOID:12287
Synonyms: CHF Congo virus; Congo virus infection; Congo Virus Infections; Crimean hemorrhagic fever
Parent terms: is a Tick-Borne Diseases; is a Bunyaviridae Infections; is a Viral Hemorrhagic Fevers
